Relations of Homo sapiens PLCD3 in MSigDB transcription factor motif sets, through Pathway Commons

PLCD3 has its expression controlled by ATF2; ATF3; CREB1; E4F1; HNF1A; JUN; NHLH1; TCF3.